osteitis fibrosa
Homo sapiens, Harmonizome dataset DISEASES Text-mining Gene-Disease Association Evidence Scores

A bone resorption disease that has_material_basis_in hyperparathyroidism which results_in hyperactivity in osteoclasts, deformity, and loss of mass located_in bone. (Human Disease Ontology, DOID_3341)

Set type: disease
Association: gene-disease associations from automated text-mining of biomedical literature
Measurement: association by text-mining

Genes (25):
PTH, ALPG, ALPP, ALPL, KNTC1, BGLAP, CALCA, CASR, VDR, NPSR1, PTHLH, MGAM, PTH1R, B2M, APEH, ZNF410, MCM3, ACP3, ALB, PDHX, RHAG, EPO, GNAS, HPN, MCM2
